# GO0002028 regulation of sodium ion transport

Organism: Rattus norvegicus
Source: miEAA, miRWalk GO mature

microRNAs (1):
- rno-miR-1-3p
